Organism: Mus musculus
Source: CellMarker 2.0
Tissue: Breast
Condition: Breast Cancer

Marker genes (1):
- Pecam1 (platelet/endothelial cell adhesion molecule 1): experiment (PMID 31186232)

Cell type: Blood vessel cell, Breast, Breast Cancer
Papers: Multiparametric MRI and Coregistered Histology Identify Tumor Habitats in Breast Cancer Mouse Models. Cancer research 2019 (PMID 31186232)
